Set: Basigin interactions
Species: Homo sapiens
Database: Harmonizome dataset Reactome Pathways 2024
Link: https://reactome.org/PathwayBrowser/#/R-HSA-210991
Set type: pathway
Association: protein-pathway associations from curated pathways
Measurement: association by literature curation

Genes (25):
ITGA3, ATP1B1, SLC7A9, MAG, SLC16A3, SLC7A11, PPIA, SLC7A5, SLC16A1, CAV1, SLC7A7, PPIL2, L1CAM, ITGA6, SLC7A10, SPN, ATP1B3, ITGB1, SLC7A6, SLC16A8, SLC7A8, SLC3A2, MMP1, ATP1B2, BSG
